# stilbene catabolic process (GO:0046272)

Organism: Mus musculus
Source: miEAA, GO Annotations indirect mature

microRNAs (1):
- mmu-miR-124-3p
